# short-rib thoracic dysplasia 20 with polydactyly

Organism: Homo sapiens
Source: GenCC gene-disease validity submissions

Genes (1):
- INTU (inturned planar cell polarity protein): limited (unknown, Labcorp Genetics (formerly Invitae)) PMID:27158779 PMID:29068549

Identifier: MONDO:0044328
